# autism confidence gene from SFARI

Organism: Homo sapiens
Source: Enrichr library Enrichr Users Contributed Lists 2020
Set type: gene lists contributed by users
Resource: https://maayanlab.cloud/Enrichr

Genes (82):
SRCAP, MBOAT7, KDM6A, ANK2, SRSF11, SETD5, SCN9A, GIGYF2, ERBIN, ARID1B, TNRC6B, CACNA1D, SPAST, MED13L, KATNAL2, WAC, INTS6, GRIA1, KMT2A, BCKDK, DDX3X, DEAF1, GRIP1, SHANK3, DSCAM,
KDM5B, MYT1L, MAGEL2, KMT5B, RELN, SLC6A1, CIC, SMARCC2, CTNND2, TBL1XR1, BCL11A, MED13, GABRB3, BAZ2B, MET, TAOK2, TBR1, ILF2, UPF3B, FOXP1, ASH1L, SYNGAP1, RANBP17, CNTNAP2, TRIO,
KAT2B, CNTN4, USP7, GRIN2B, UBN2, POGZ, KMT2C, CACNA1H, MECP2, ADNP, CHD8, ANKRD11, NCKAP1, SCN2A, CACNA2D3, PTCHD1, TRIP12, DIP2C, IRF2BPL, SHANK2, CHD2, RIMS1, USP15, PHF3, PTEN,
NRXN1, WDFY3, ASXL3, NLGN3, DYRK1A, NAA15, CUL3
